# abnormal cloaca morphology

Organism: Xenopus tropicalis
Source: Xenbase phenotype annotations

Any unspecified morphological anomaly of the cloaca, such as, for example, abnormal shape or colour.

Genes whose perturbation gives this phenotype (1):
- zmym2 (zinc finger MYM-type containing 2): morpholino injection PMID:32891193

Identifier: XPO:0102115
Synonyms: abnormal morphology of cloaca
